resistance to chemicals: increased (siderophore-drug conjugates)
Candida albicans SC5314, Candida Genome Database phenotype annotations

Parent terms: is a resistance to chemicals: increased

Genes whose perturbation gives this phenotype (1):
- SIT1 (siderophore transporter): null, homozygous diploid, classical genetics PMID:15616301
